Organism: Homo sapiens
Source: GenCC gene-disease validity submissions

Genes (1):
- FIBP (FGF1 intracellular binding protein): strong (autosomal recessive, Labcorp Genetics (formerly Invitae)) PMID:26660953 PMID:27183861; supportive (autosomal recessive, Orphanet) PMID:27183861; moderate (autosomal recessive, G2P) PMID:26660953 PMID:27183861; moderate (autosomal recessive, PanelApp Australia) PMID:26660953 PMID:27183861

Disease: tall stature-intellectual disability-renal anomalies syndrome
Identifier: MONDO:0014918
